Organism: Homo sapiens
Source: Alliance of Genome Resources disease annotations
Evidence codes: IAGP association of genotype and phenotype; IEA electronic annotation; IEP expression pattern

Associated genes (14):
- GSTT1 (glutathione S-transferase theta 1): implicated, IAGP PMID:21058530
- S100B (S100 calcium binding protein B): marker, IEP PMID:14707571
- MAP2 (microtubule associated protein 2): marker via orthology, IEA based on Map2 (Rno)
- ERCC3 (ERCC excision repair 3, TFIIH core complex helicase subunit): marker via orthology, IEA based on Ercc3 (Rno)
- XRCC1 (X-ray repair cross complementing 1): marker via orthology, IEA based on Xrcc1 (Rno)
- GPX3 (glutathione peroxidase 3): marker, IEP PMID:18279752
- PDIA3 (protein disulfide isomerase family A member 3): marker via orthology, IEA based on Pdia3 (Rno)
- GSTM1 (glutathione S-transferase mu 1): implicated, IAGP PMID:21058530
- HNRNPK (heterogeneous nuclear ribonucleoprotein K): marker via orthology, IEA based on Hnrnpk (Rno)
- CERT1 (ceramide transporter 1): marker via orthology, IEA based on Cert1 (Rno)
- HTRA2 (HtrA serine peptidase 2): marker via orthology, IEA based on Htra2 (Rno)
- CERS1 (ceramide synthase 1): marker via orthology, IEA based on Cers1 (Rno)
- ERCC2 (ERCC excision repair 2, TFIIH core complex helicase subunit): marker via orthology, IEA based on Ercc2 (Rno)
- OSBP (oxysterol binding protein): marker via orthology, IEA based on Osbp (Rno)

Disease: asphyxia neonatorum
A respiratory system disease that is characterized by deprivation of oxygen to a newborn infant that lasts long enough during the birth process to cause physical harm, usually to the brain.
Identifier: DOID:11088
Synonyms: asphyxia in liveborn infant; birth asphyxia; Perinatal Asphyxia; postnatal asphyxia
Parent terms: is a respiratory system disease; is a Asphyxia; is a Infant, Newborn, Diseases
